Organism: Homo sapiens
Source: Harmonizome dataset GeneSigDB Published Gene Signatures
Set type: PubMedID
Association: gene-PubMedID associations by PubMedID of publication reporting gene signature
Measurement: association by data aggregation

Genes (14):
- GPR35 (G protein-coupled receptor 35)
- HEG1 (heart development protein with EGF like domains 1)
- HERC5 (HECT and RLD domain containing E3 ubiquitin protein ligase 5)
- HERC6 (HECT and RLD domain containing E3 ubiquitin protein ligase family member 6)
- IFI44 (interferon induced protein 44)
- IFI44L (interferon induced protein 44 like)
- IFIT1 (interferon induced protein with tetratricopeptide repeats 1)
- IFIT3 (interferon induced protein with tetratricopeptide repeats 3)
- MX1 (MX dynamin like GTPase 1)
- NRIP1 (nuclear receptor interacting protein 1)
- OASL (2'-5'-oligoadenylate synthetase like)
- PLA2G4A (phospholipase A2 group IVA)
- RSAD2 (radical S-adenosyl methionine domain containing 2)
- SLC12A8 (solute carrier family 12 member 8)

Gene set: 15741219-Table1
Study: PMID:15741219
Link: http://genesigdb.org/genesigdb/signaturedetail.jsp?signatureId=15741219-Table1
